Phenotype: Visceromegaly
Species: Homo sapiens
Database: Human Phenotype Ontology gene annotations
Description: Abnormal increased size of the viscera of the abdomen.
Identifier: HP:0003271
Parent terms: is a Abnormal abdomen morphology
Child terms with annotated genes: Splenomegaly (509); Hepatomegaly (697)
Further genes annotated only to more specific terms: 794

Genes with this phenotype in their diseases (3):
- DIS3L2 (DIS3 like 3'-5' exoribonuclease 2): Perlman syndrome (OMIM:267000)
- NEU1 (neuraminidase 1): Juvenile sialidosis type 2 (ORPHA:93399, very frequent)
- CTSA (cathepsin A): galactosialidosis (OMIM:256540)

Genes in whose patients this phenotype was looked for and not seen (1):
- TBK1 (TANK binding kinase 1): autoinflammation with arthritis and vasculitis (OMIM:620880, 0/4)
